# glutathione synthetase deficiency with 5-oxoprolinuria

Organism: Homo sapiens
Source: Rat Genome Database disease ontology annotations
Evidence codes: IAGP association of genotype and phenotype

A glutathione synthetase deficiency that is characterized by massive urinary excretion of 5-oxoproline, metabolic acidosis, hemolytic anemia, and central nervous system damage and that has material basis in homozygous or compound heterozygous mutation in the gene encoding glutathione synthetase (GSS) on chromosome 20q11. The metabolic defect results in decreased levels of cellular glutathione, which overstimulates the synthesis of gamma-glutamylcysteine and its subsequent conversion to 5-oxoproline.

Genes annotated directly (1):
- GSS (glutathione synthetase): IAGP from ClinVar; IAGP from OMIM; IAGP from ClinVar PMID:10369661; 8 more

Identifier: DOID:0081034
Synonyms: 5-oxoprolinemia; 5-oxoprolinuria; 5-oxoprolinuria due to glutathione synthetase deficiency; GSSD
Parent terms: is a autosomal recessive disease; is a glutathione synthetase deficiency
